# retinol isomerase activity

Organism: Gallus gallus
Source: Gene Ontology annotations
Aspect: molecular function
Evidence codes: IBA biological aspect of ancestor; IDA direct assay; IEA electronic annotation

Catalysis of the reaction: all-trans-retinol = 11-cis-retinol.

Genes annotated directly (2):
- DEGS1 (delta 4-desaturase, sphingolipid 1): enables, IDA PMID:23143414; IEA
- RPE65 (RPE65, retinoid isomerohydrolase): enables, IBA

Identifier: GO:0050251
Synonyms: all-trans-retinol 11-cis-trans-isomerase activity; all-trans-retinol isomerase activity
Parent terms: is a cis-trans isomerase activity
